Gene set: Anchoring fibril formation
Species: Homo sapiens
Database: Harmonizome dataset Reactome Pathways 2024
Link: https://reactome.org/PathwayBrowser/#/R-HSA-2214320
Set type: pathway
Association: protein-pathway associations from curated pathways
Measurement: association by literature curation

Genes (15):
BMP1, COL1A1, COL1A2, COL4A1, COL4A2, COL4A3, COL4A4, COL4A5, COL4A6, COL7A1, LAMA3, LAMB3, LAMC2, TLL1, TLL2
